CD8 T EFFECTORDN MEMORYUP NAIVEUP
Homo sapiens, SignatureDB (Staudt laboratory)

Genes (7):
- FAM216A
- GZMK
- IL7R
- LIMS1
- SMAD3
- SMC4
- TRAT1
